Organism: Danio rerio
Source: ZFIN single-gene phenotypes, by affected structure or process
Aspect: zebrafish anatomy

Genes whose perturbation gives this phenotype (4):
- sox32 (SRY-box transcription factor 32): (mislocalised anteriorly) sox32<ta56/ta56> ZDB-PUB-120106-5; (disorganized) sox32<ta56/ta56> ZDB-PUB-120106-5; (hypoplastic) sox32<ta56/ta56> ZDB-PUB-120106-5; 3 more
- s1pr2 (sphingosine-1-phosphate receptor 2): (mislocalised anteriorly) s1pr2<m93/m93> ZDB-PUB-120106-5; (disorganized) s1pr2<m93/m93> ZDB-PUB-120106-5; (hypoplastic) s1pr2<m93/m93> ZDB-PUB-120106-5
- spns2 (SPNS lysolipid transporter 2, sphingosine-1-phosphate): (hypoplastic) spns2<b1110/b1110> ZDB-PUB-120106-5; (mislocalised anteriorly) spns2<b1110/b1110> ZDB-PUB-120106-5; (disorganized) spns2<b1110/b1110> ZDB-PUB-120106-5
- hmgcrb (3-hydroxy-3-methylglutaryl-CoA reductase b): (decreased distribution) hmgcrb<s617/s617> ZDB-PUB-160805-4; (decreased distribution) hmgcrb<s617/+> ZDB-PUB-160805-4

Phenotype: oral ectoderm
Ectoderm of the oral region.
Identifier: ZFA:0005463
Parent terms: is a ectoderm; part of oral region
